# Lupus Nephritis

Organism: Homo sapiens
Source: DisGeNET, curated associations
Class: Disease or Syndrome

Associated genes (4):
- FCGR3B (Fc gamma receptor IIIb): score 0.40; CTD; 1 papers
- MMP2 (matrix metallopeptidase 2): score 0.31; CTD; 1 papers
- MMP9 (matrix metallopeptidase 9): score 0.31; CTD; 1 papers
- SERPING1 (serpin family G member 1): score 0.30; CTD; 1 papers

UMLS: C0024143
